Set: MP_INCREASED_SUSCEPTIBILITY_TO_INDUCED_MORBIDITY_MORTALITY
Species: Mus musculus
Database: MSigDB 2026.2.Mm, Mammalian Phenotype Ontology
Description: decrease in the amount of an external agent required to cause death or diseased state
Exact source: MP:0009763

Members (339):
Stk38, Parg, Mertk, C1qtnf4, Nod2, Cnr1, Kcnj11, Slpi, Ffar2, Rac2, Cd209a, Fpr2, Cd19, Map3k8, Dsg2, Il23a, Slc19a2, Ltb, Pex7, Ociad1, Gdf15, Nrg1, Fads1, Pzp, Kcnj8,
Dhx58, Fam3a, Slc10a1, Timp4, Vsig4, Vcl, Ralbp1, Asgr2, Klhl22, Adam28, Ighg1, Yipf6, Klk8, Thbd, Sirt2, Slc22a4, Il6, Kcnk2, Lta, Aldh2, Lcn2, Cd3e, Prkn, 1700016L21Rik, Crlf2,
Rhbdd3, Plin5, Cd44, Adora2b, Ip6k2, Angptl4, Gzmb, Marco, F9, Mgmt, Mir139, Mir451a, Cacna1c, Irf1, Rnf186, Rhbdd1, Sbspon, Tnf, Abcc4, Als2, Nr1h4, Smarcal1, Gnai2, Galt, Mto1,
Atg3, Tpmt, Clcn3, Lasp1, Rb1, Vtcn1, Clec7a, Ppargc1a, Scn1a, Ppara, Serpina10, Serpine1, Pgap3, Pglyrp1, Adgrv1, Lat2, Myzap, Kit, Mus81, Mpo, B3gnt6, Il25, Micu2, Reg2, Npy2r,
Stip1, Penk, Trp53inp1, Cfp, Srxn1, Ache, Hspa4l, Zfp148, Mug1, Dclre1a, Echs1, Irf8, Skil, Cx3cr1, Blmh, Klf15, Edil3, Nos1ap, Sod1, Trim8, Cav1, Eif2ak4, Fads2, Cdkn1a, Scn5a,
Rhcg, Ncf1, Proz, Adh1, Ifngr1, Rangrf, Ifng, Ace2, Ryr1, Tgm2, Hspa1b, Alg13, Tmem106a, Prf1, Sdc4, Gsta3, Dusp1, Abcc1, Cuzd1, Mmp9, Kcnip1, Mical1, Bdkrb2, Ly75, Ptgs1,
Eif2ak2, Agtr2, Ryr2, Ctnna3, Tirap, Sprr2f, Jam2, Il27ra, Spp1, Pros1, Muc2, Pik3cg, Tor1a, Cpb2, Rraga, Nwd1, Lemd2, Nr1h2, Fas, Npas4, Ahr, Gpx3, Abca2, Mir145a, Grm7,
Tiparp, Trafd1, Aqp3, Acadvl, Hspb8, Bag5, Foxo3, Pparg, Gatm, Anxa1, Map3k1, Rgs4, Pon3, Fkbpl, Ifih1, Mylk3, Trp53, Brca1, Dock2, C5ar1, Hmox2, Cyp2e1, Bcl3, Wwp2, Dusp11,
Plg, Socs1, Mir144, Wif1, Sln, Nfe2, Fabp3, Ivns1abp, Lcn10, Edn2, Hp, Pglyrp3, Tlr2, Nrp2, Tmprss11f, F8, Fah, Gclm, Il6st, Lama4, Abcc10, Itgb1bp2, Cpa3, Atp1a3, Il12b,
Hpcal1, Fan1, Postn, Tnfsf10, Vim, Gucy1a1, Asgr1, Slc5a7, Pdcd1lg2, Nos2, Cerk, Mst1r, Aldob, Sod3, Nlrp6, Otc, Stat3, Nfe2l2, Ang, Uimc1, Abcb6, Faim, Slc4a1, Il12a, Xpo7,
Cth, Atf6, Rgn, Plcl1, Strip2, Usp38, C3ar1, Lox, Tnfrsf1a, Parp1, Hgfac, Aifm1, Mboat4, Pnpla6, Timp1, Foxp3, Pcsk1, Mmp7, Vasn, Vdr, Pten, Ing4, Cacna1a, F13a1, Mbtps1,
Metrnl, Adh5, Cr2, Apod, Hcst, Cd36, Glp2r, Adh7, Selenop, Htr7, Tnxb, Rbfox3, Fndc5, Gstz1, Rad54l, Map2k3, Enpp1, Utrn, Mecom, Nr1h3, Ercc1, Txnip, Notch3, Tnfaip3, Amacr,
Esr2, Il10, Fyn, Lepr, Raf1, Trpm7, Ptgs2, C3, Atp2a2, Htr2c, Arx, Pglyrp2, Pnpla8, Mlxipl, Pglyrp4, Tslp, Kl, Ighg2c, Adam17, Cdadc1, Bche, Ywhaq, Cnnm4, Foxe3, Sgcd,
Cd226, Enpp3, Kif4, Rad54b, Slc25a47, Timp3, G6pc3, Kcp, Tigar, Nfkb2, Csnk1g2, Lgals3, Adipoq, C4b
